GO term: UDP-N-acetylglucosamine metabolic process
Species: Xenopus laevis
Database: Gene Ontology annotations
Description: The chemical reactions and pathways involving UDP-N-acetylglucosamine, a substance composed of N-acetylglucosamine, a common structural unit of oligosaccharides, in glycosidic linkage with uridine diphosphate.
Identifier: GO:0006047
Synonyms: UDP-N-acetylglucosamine metabolism
Parent terms: is a amino sugar metabolic process; is a nucleotide-sugar metabolic process
Child terms with annotated genes: UDP-N-acetylglucosamine biosynthetic process (3)
Aspect: biological process
Evidence codes: IEA electronic annotation

Genes annotated directly (2):
- gne.L (glucosamine (UDP-N-acetyl)-2-epimerase/N-acetylmannosamine kinase L homeolog): acts upstream of or within, IEA
- gne.S (glucosamine (UDP-N-acetyl)-2-epimerase/N-acetylmannosamine kinase S homeolog): acts upstream of or within, IEA

Further genes annotated to more specific terms (3):
gfpt2.L gnpnat1.L pgm3.L
